Gene list: PMC2812385__F7
Species: Homo sapiens
Database: Harmonizome dataset PFOCR Pathway Figure Associations 2023
Description: Alternative mechanisms exist for the induction of inflammatory and apoptotic genes in the absence of the IFNA/B receptor during influenza virus infection (Pathway Figure Optical Character Recognition, )
Study: PMC2812385
Link: https://pfocr.wikipathways.org/figures/PMC2812385__F7.html
Set type: pathway

Genes (24):
BCL3, BMP2, CASP4, CCL2, EGR1, EIF2AK2, FOSL1, HOXA13, IL1B, ING1, IRF1, IRF5, IRF7, JUNB, MDM2, MGP, MMP9, MYC, NOS2, NR4A1, PML, RELA, RELB, STAT1
